# Double cortex syndrome

Organism: Homo sapiens
Source: Enrichr library Rare Diseases GeneRIF Gene Lists
Set type: genes associated with a disease
Resource: https://www.ncbi.nlm.nih.gov/gene/about-generif

Genes (24):
ABCB1, AIRE, ARVCF, ARX, ASCL1, BHLHA9, CFH, CRK, DCLK1, DCX, EIF2AK2, EML1, ETS1, FMR1, HSD11B2, IL17A, MAPT, MS4A1, NDEL1, PAFAH1B1, PRKACA, SLC6A3, SOD1, YWHAE
